Organism: Mus musculus
Source: miEAA, GO Annotations indirect mature

microRNAs (45):
mmu-let-7b-5p, mmu-miR-124-3p, mmu-miR-1251-5p, mmu-miR-129-5p, mmu-miR-136-5p, mmu-miR-143-3p, mmu-miR-17-5p, mmu-miR-1894-5p, mmu-miR-192-5p, mmu-miR-1930-5p, mmu-miR-1960, mmu-miR-1971, mmu-miR-1981-5p, mmu-miR-1b-3p, mmu-miR-1b-5p, mmu-miR-212-5p, mmu-miR-24-3p, mmu-miR-26a-5p, mmu-miR-2861, mmu-miR-296-3p, mmu-miR-297a-5p, mmu-miR-297b-3p, mmu-miR-3091-3p, mmu-miR-3108-5p, mmu-miR-3110-5p,
mmu-miR-337-3p, mmu-miR-34c-5p, mmu-miR-3572-3p, mmu-miR-3961, mmu-miR-425-5p, mmu-miR-466a-3p, mmu-miR-466b-3p, mmu-miR-466c-3p, mmu-miR-466d-3p, mmu-miR-466e-3p, mmu-miR-466f-3p, mmu-miR-466l-3p, mmu-miR-466m-3p, mmu-miR-466o-3p, mmu-miR-466p-3p, mmu-miR-467g, mmu-miR-5125, mmu-miR-692, mmu-miR-7b-5p, mmu-miR-9-5p

microRNA set: oogenesis (GO:0048477)
